Organism: Rattus norvegicus
Source: miEAA, GO Annotations indirect mature

microRNAs (7):
rno-let-7a-5p, rno-miR-1-3p, rno-miR-101a-3p, rno-miR-181a-5p, rno-miR-206-3p, rno-miR-27a-3p, rno-miR-320-3p

microRNA set: type I pneumocyte differentiation (GO:0060509)
